# regulation of cardioblast proliferation

Organism: Rattus norvegicus
Source: Gene Ontology annotations
Aspect: biological process
Evidence codes: IMP mutant phenotype

Any process that modulates the frequency, rate or extent of cardioblast proliferation. A cardioblast is a cardiac precursor cell. It is a cell that has been committed to a cardiac fate, but will undergo more cell division rather than terminally differentiating.

Genes annotated directly (1):
- Notch1 (notch receptor 1): involved in, IMP PMID:18824567

Further genes annotated to more specific terms (10):
- Isl1 (ISL LIM homeobox 1)
- Hes1 (hes family bHLH transcription factor 1)
- Eya1 (EYA transcriptional coactivator and phosphatase 1)
- Pim1 (Pim-1 proto-oncogene, serine/threonine kinase)
- Six1 (SIX homeobox 1)
- Tbx5 (T-box transcription factor 5)
- Hand2 (heart and neural crest derivatives expressed 2)
- Gng5 (G protein subunit gamma 5)
- Ctnnb1 (catenin beta 1)
- Tbx1 (T-box transcription factor 1)

Identifier: GO:0003264
Parent terms: is a regulation of cell proliferation involved in heart morphogenesis
Regulates: regulates cardioblast proliferation
Child terms with annotated genes: regulation of secondary heart field cardioblast proliferation (9); positive regulation of cardioblast proliferation (1)
